# Rho-activating G protein-coupled receptor signaling pathway

Organism: Sus scrofa
Source: Gene Ontology annotations
Aspect: biological process
Evidence codes: IEA electronic annotation

A G protein-coupled receptor signaling pathway in which the signal is transmitted via the activation of Rho activity. Rho is a family of small (~21 kDa) signaling G proteins that include RhoA, Cdc42, and Rac1.

Genes annotated directly: involved in, IEA (6):
ARHGEF12, GNA12, P2RY8, ADGRL3, GNA13, ADGRG1

Identifier: GO:0160221
Parent terms: is a G protein-coupled receptor signaling pathway
